# negative regulation of apoptotic process (GO:0043066)

Organism: Mus musculus
Source: miEAA, GO Annotations mature

microRNAs (1):
mmu-let-7f-5p
